# antigen processing and presentation

Organism: Danio rerio
Source: Gene Ontology annotations
Aspect: biological process
Evidence codes: IEA electronic annotation

The process in which an antigen-presenting cell expresses antigen (peptide or lipid) on its cell surface in association with an MHC protein complex.

Genes annotated directly: involved in, IEA (9):
mhc2d8.35a1, mhc2dhb, mhc2dbb, mhc2d4b, mhc2dga, mhc2daa, mhc2d8.46a, mhc2d8.45b1, mhc2d8.35b2

Further genes annotated to more specific terms (12):
mfsd6a, tapbpl, b2ml, b2m, cd209, zmp:0000001006, tapbp.1, tap2t, marchf1, cd83, mfsd6b, cd86

Identifier: GO:0019882
Synonyms: antigen presentation; antigen processing
Parent terms: is a immune system process
Child terms with annotated genes: dendritic cell antigen processing and presentation (3); antigen processing and presentation of peptide or polysaccharide antigen via MHC class II (11); antigen processing and presentation of endogenous antigen (3); antigen processing and presentation of exogenous antigen (12); antigen processing and presentation of peptide antigen (16)
